perinuclear endoplasmic reticulum
Candida parapsilosis CDC317, Gene Ontology annotations

The portion of endoplasmic reticulum, the intracellular network of tubules and cisternae, that occurs near the nucleus. The lumen of the perinuclear endoplasmic reticulum is contiguous with the nuclear envelope lumen (also called perinuclear space), the region between the inner and outer nuclear membranes.

Identifier: GO:0097038
Synonyms: perinuclear ER
Parent terms: is a cellular anatomical structure; part of endoplasmic reticulum; part of perinuclear region of cytoplasm
Child terms with annotated genes: perinuclear endoplasmic reticulum lumen (1); perinuclear endoplasmic reticulum membrane (2)
Aspect: cellular component
Evidence codes: IEA electronic annotation

Genes annotated directly: located in, IEA (5):
- ARE2 (sterol acyltransferase)
- CHO2 (phosphatidylethanolamine N-methyltransferase)
- CPAR2_212980 (diacylglycerol kinase)
- ERG11 (sterol 14-demethylase)
- OLE1 (stearoyl-CoA 9-desaturase)

Further genes annotated to more specific terms (3):
KAR2 CPAR2_208520 CWH43
